# PMC4016907 F5

Organism: Homo sapiens
Source: Enrichr library PFOCR Pathways 2023
Set type: genes read from a pathway figure of a published paper
Resource: https://pfocr.wikipathways.org/

Genes (27):
AKT3, ANXA7, AR, AURKB, CAMK4, CHEK2, CHUK, GSK3A, GSK3B, IKBKB, LGALS3, MAPKAPK2, MDM2, NEK2, PDK4, PRKAA2, PRKAB1, PRKAB2, PRKAR2A, PRKCA, PRKCB, PRKDC, PTEN, RHEB, RPS6KB1,
SGK1, TP53

Study: PMC4016907
